# positive regulation of stem cell proliferation

Organism: Homo sapiens
Source: miEAA, miRPathDB GO Biological process mature

microRNAs (9):
- hsa-miR-34b-5p
- hsa-miR-624-3p
- hsa-miR-16-1-3p
- hsa-miR-490-5p
- hsa-miR-107
- hsa-miR-34a-3p
- hsa-miR-101-3p
- hsa-miR-185-5p
- hsa-miR-145-5p
